dopamine beta-hydroxylase deficiency
Rattus norvegicus, Alliance of Genome Resources disease annotations

An inherited metabolic disorder characterized by decreased beta-hydroxylation of dopamine in nerves resulting in impaired autonomic noradrenergic neurotransmission and clinical features including severely decreased norepinephrine levels, orthostatic hypotension, ptosis, nasal stuffiness, and delayed eye opening that has material basis in autosomal recessive inheritance of homozygous or compound heterozygous mutation in the dopamine beta-hydroxylase gene (DBH) on chromosome 9q34.

Identifier: DOID:0090145
Synonyms: congenital dopamine beta hydroxylase deficiency; dopamine b-hydroxylase; noradrenaline deficiency; norepinephrine deficiency; orthostatic hypotension 1; ORTHYP1
Parent terms: is a inherited metabolic disorder; is a Orthostatic Hypotension
Evidence codes: IEA electronic annotation

Associated genes (4):
- Slc6a3 (solute carrier family 6 member 3): implicated via orthology, IEA based on dat-1 (Cel)
- Slc6a2 (solute carrier family 6 member 2): implicated via orthology, IEA based on dat-1 (Cel)
- Dbh (dopamine beta-hydroxylase): implicated via orthology, IEA based on DBH (Hsa), Dbh (Mmu)
- Hspa5 (heat shock protein family A (Hsp70) member 5): implicated via orthology, IEA based on HSPA5 (Hsa)
